GO term: negative regulation of Wnt protein secretion
Species: Mus musculus
Database: Gene Ontology annotations
Description: Any process that stops, prevents, or reduces the frequency, rate or extent of the controlled release of a Wnt protein from a cell.
Identifier: GO:0061358
Parent terms: is a negative regulation of cell communication; is a negative regulation of signaling; is a negative regulation of protein secretion; is a regulation of Wnt protein secretion
Regulates: negatively regulates Wnt protein secretion
Aspect: biological process
Evidence codes: IEA electronic annotation; ISO sequence orthology; ISS sequence or structural similarity

Genes annotated directly (1):
- Oprm1 (opioid receptor, mu 1): involved in, ISS; IEA; ISO
